Nilaparvata lugens: curated Gene Ontology annotations
Source: UniProt-GOA
Evidence codes: IPI physical interaction

identical protein binding (molecular function, GO:0042802)
- A0A0C4UQS4 (Tyrosine-protein kinase receptor): enables, IPI with UniProtKB:A0A0C4UQS4 PMID:25799997

protein binding (molecular function, GO:0005515)
- A0A0C4UR07 (Tyrosine-protein kinase receptor): enables, IPI with UniProtKB:A0A0C4UQS4 PMID:25799997
- A0A0C4UQS4: enables, IPI with UniProtKB:A0A0C4UR07 PMID:25799997
